# DBIRD complex

Organism: Xenopus tropicalis
Source: Gene Ontology annotations
Aspect: cellular component
Evidence codes: ISS sequence or structural similarity

A protein complex that associates with mRNP particles and RNA polymerase II and is proposed to integrate transcript elongation with the regulation of alternative splicing. In humans it is composed of the proteins KIAA1967/DBC1 and ZNF326/ZIRD.

Genes annotated directly (1):
- znf326 (zinc finger protein 326): part of, ISS

Identifier: GO:0044609
Parent terms: is a intracellular protein-containing complex
